somatic stem cell division
Drosophila melanogaster, Gene Ontology annotations

The self-renewing division of a somatic stem cell, a stem cell that can give rise to cell types of the body other than those of the germ-line.

Identifier: GO:0048103
Synonyms: somatic stem cell renewal
Parent terms: is a stem cell division
Aspect: biological process
Evidence codes: IMP mutant phenotype

Genes annotated directly (2):
- zfh1 (Zn finger homeodomain 1): involved in, IMP PMID:18593558
- Zfrp8 (Zinc finger protein RP-8): involved in, IMP PMID:20023157
